microRNA set: SNAPC5
Species: Homo sapiens
Database: miEAA, miRTarBase mature

microRNAs (1):
- hsa-miR-26b-5p
